Gene list: Cholelithiasis
Species: Homo sapiens
Database: Harmonizome dataset CTD Gene-Disease Associations
Description: Presence or formation of GALLSTONES in the BILIARY TRACT, usually in the gallbladder (CHOLECYSTOLITHIASIS) or the common bile duct (CHOLEDOCHOLITHIASIS). (Experimental Factor Ontology, EFO_0004799)
Link: http://ctdbase.org/detail.go?type=disease&acc=MESH:D002769
Set type: disease
Association: gene-disease associations by manual literature curation
Measurement: association by literature curation

Genes (137):
- ASPG (asparaginase)
- TNF (tumor necrosis factor)
- ABCB11 (ATP binding cassette subfamily B member 11)
- CCL2 (C-C motif chemokine ligand 2)
- IL6 (interleukin 6)
- CASP3 (caspase 3)
- IFNG (interferon gamma)
- ABCB1 (ATP binding cassette subfamily B member 1)
- FAS (Fas cell surface death receptor)
- IL1B (interleukin 1 beta)
- CCL5 (C-C motif chemokine ligand 5)
- BAX (BCL2 associated X, apoptosis regulator)
- BCL2 (BCL2 apoptosis regulator)
- SERPINE1 (serpin family E member 1)
- TGFB1 (transforming growth factor beta 1)
- TP53 (tumor protein p53)
- JUN (Jun proto-oncogene, AP-1 transcription factor subunit)
- CDKN1A (cyclin dependent kinase inhibitor 1A)
- CRP (C-reactive protein)
- VCAM1 (vascular cell adhesion molecule 1)
- RELA (RELA proto-oncogene, NF-kB subunit)
- PLAT (plasminogen activator, tissue type)
- APOA1 (apolipoprotein A1)
- ABCC3 (ATP binding cassette subfamily C member 3)
- CASP8 (caspase 8)
- TNFSF10 (TNF superfamily member 10)
- CAT (catalase)
- NOS2 (nitric oxide synthase 2)
- BCL2L1 (BCL2 like 1)
- ICAM1 (intercellular adhesion molecule 1)
- CDKN1B (cyclin dependent kinase inhibitor 1B)
- F2 (coagulation factor II, thrombin)
- NR3C1 (nuclear receptor subfamily 3 group C member 1)
- MAPK3 (mitogen-activated protein kinase 3)
- MAPK1 (mitogen-activated protein kinase 1)
- DHCR24 (24-dehydrocholesterol reductase)
- CYP27A1 (cytochrome P450 family 27 subfamily A member 1)
- PPARG (peroxisome proliferator activated receptor gamma)
- IL2 (interleukin 2)
- NPPA (natriuretic peptide A)
- EDN1 (endothelin 1)
- HMGCS2 (3-hydroxy-3-methylglutaryl-CoA synthase 2)
- VEGFA (vascular endothelial growth factor A)
- PPARA (peroxisome proliferator activated receptor alpha)
- FASN (fatty acid synthase)
- EGR2 (early growth response 2)
- MMP2 (matrix metallopeptidase 2)
- IL12B (interleukin 12B)
- APOB (apolipoprotein B)
- NPPB (natriuretic peptide B)
- NFKB1 (nuclear factor kappa B subunit 1)
- PTGS2 (prostaglandin-endoperoxide synthase 2)
- KRT8 (keratin 8)
- CYP3A4 (cytochrome P450 family 3 subfamily A member 4)
- ABCC1 (ATP binding cassette subfamily C member 1 (ABCC1 blood group))
- MYC (MYC proto-oncogene, bHLH transcription factor)
- TFPI (tissue factor pathway inhibitor)
- COL6A3 (collagen type VI alpha 3 chain)
- IGFBP1 (insulin like growth factor binding protein 1)
- GSTM3 (glutathione S-transferase mu 3)
- SLCO1B1 (solute carrier organic anion transporter family member 1B1)
- GADD45A (growth arrest and DNA damage inducible alpha)
- MMP9 (matrix metallopeptidase 9)
- ALB (albumin)
- REN (renin)
- NFKBIA (NFKB inhibitor alpha)
- FADS1 (fatty acid desaturase 1)
- ABCA1 (ATP binding cassette subfamily A member 1)
- CYP8B1 (cytochrome P450 family 8 subfamily B member 1)
- PCNA (proliferating cell nuclear antigen)
- SARAF (store-operated calcium entry associated regulatory factor)
- HIF1A (hypoxia inducible factor 1 subunit alpha)
- PLLP (plasmolipin)
- PKLR (pyruvate kinase L/R)
- ECH1 (enoyl-CoA hydratase 1)
- CCND1 (cyclin D1)
- SOD2 (superoxide dismutase 2)
- MRAP (melanocortin 2 receptor accessory protein)
- THRSP (thyroid hormone responsive)
- FASLG (Fas ligand)
- DDIT3 (DNA damage inducible transcript 3)
- MCL1 (MCL1 apoptosis regulator, BCL2 family member)
- FGB (fibrinogen beta chain)
- NOS3 (nitric oxide synthase 3)
- LPL (lipoprotein lipase)
- FAM107A (family with sequence similarity 107 member A)
- LHB (luteinizing hormone subunit beta)
- CXCL10 (C-X-C motif chemokine ligand 10)
- FMO1 (flavin containing dimethylaniline monoxygenase 1)
- AKT1 (AKT serine/threonine kinase 1)
- SLC47A1 (solute carrier family 47 member 1)
- CTSL (cathepsin L)
- CASP9 (caspase 9)
- CYP2C8 (cytochrome P450 family 2 subfamily C member 8)
- PRL (prolactin)
- NR1I3 (nuclear receptor subfamily 1 group I member 3)
- LOX (lysyl oxidase)
- FOS (Fos proto-oncogene, AP-1 transcription factor subunit)
- PPARD (peroxisome proliferator activated receptor delta)
- ATF3 (activating transcription factor 3)
- FN1 (fibronectin 1)
- HSD11B1 (hydroxysteroid 11-beta dehydrogenase 1)
- ATP2A2 (ATPase sarcoplasmic/endoplasmic reticulum Ca2+ transporting 2)
- SERPINB9 (serpin family B member 9)
- UGT1A1 (UDP glucuronosyltransferase family 1 member A1)
- TIMP3 (TIMP metallopeptidase inhibitor 3)
- THBS1 (thrombospondin 1)
- INS (insulin)
- CYBA (cytochrome b-245 alpha chain)
- NR1I2 (nuclear receptor subfamily 1 group I member 2)
- SCD (stearoyl-CoA desaturase)
- SLCO1B3 (solute carrier organic anion transporter family member 1B3)
- ARL6IP5 (ARF like GTPase 6 interacting protein 5)
- ACSL1 (acyl-CoA synthetase long chain family member 1)
- CFLAR (CASP8 and FADD like apoptosis regulator)
- GSK3B (glycogen synthase kinase 3 beta)
- RECQL5 (RecQ like helicase 5)
- RHOC (ras homolog family member C)
- LEP (leptin)
- TIMP1 (TIMP metallopeptidase inhibitor 1)
- CYP2B6 (cytochrome P450 family 2 subfamily B member 6)
- BIRC5 (baculoviral IAP repeat containing 5)
- NDRG1 (N-myc downstream regulated 1)
- SLC7A2 (solute carrier family 7 member 2)
- MTUS1 (microtubule associated scaffold protein 1)
- CRYAB (crystallin alpha B)
- HMOX1 (heme oxygenase 1)
- ORM2 (orosomucoid 2)
- CES1 (carboxylesterase 1)
- IL12A (interleukin 12A)
- TRIB3 (tribbles pseudokinase 3)
- CALB1 (calbindin 1)
- ATF4 (activating transcription factor 4)
- SERPINA3 (serpin family A member 3)
- SCARB1 (scavenger receptor class B member 1)
- ACADL (acyl-CoA dehydrogenase long chain)
- ABCC2 (ATP binding cassette subfamily C member 2)
